Gene set: Human Inh L2-5 VIP SOX11
Species: Homo sapiens
Database: Enrichr library Allen Brain Atlas 10x scRNA 2021
Set type: marker genes of a cell type
Resource: https://portal.brain-map.org/

Up-regulated or higher (119):
ATP6AP2, CDS2, LOC101929163, TMEM25, HMGN2, CBX1, MRPL42, MIPEPP3, PLPP4, LOC102723409, NR2F1, ZSCAN18, CSPG5, COCH, CLCN4, SPSB4, PLPPR2, MRPS6, SOX11, LOC101928283, CHRM5, APMAP, LOC105370499, SDK2, MARCHF3,
GPD2, LANCL2, WDR11-DT, BCL7C, RPL13, PEG10, FAM133A, ACYP1, DTD1, B4GAT1, L3MBTL1, PODXL2, SLC39A6, SCN7A, LOC101927293, PYGO1, B3GAT1, HACD1, LOC102546294, SELENOT, NAP1L3, NRXN2, WNK3, RFC3, RUSF1,
N4BP2, INTU, PPIB, LOC105370733, KBTBD6, METAP1D, AGPAT5, NBPF1, MTMR6, RAB8B, SNX3, RPL28, GK5, PDIA3, FUBP1, SEMA4G, RPL30, OLFM2, C1QTNF3-AMACR, ARHGAP18, DLX1, NSG1, SLC9A7, ZNF10, B3GALNT1,
TDRD7, CRMP1, RPL6, IL6ST, TYW1, TEX9, WDR6, SNCAIP, LOC100288798, MAGEH1, LOC105370731, THAP2, SYT10, RPL11, ADAMTS10, POT1-AS1, HSPA13, TMEM145, ANKFN1, USP49, ABCC4, DYNC1LI1, NAAA, LINC00472, RDX,
POU2F2, TUBB2B, NIPAL3, LOC105377040, ANKRD50, LOC100133315, TSPYL2, TMEM130, CNTRL, CHST15, LOC100129620, PWRN1, MAPK3, ATP6AP1, SRGAP1, TUBB3, LINC00578, PM20D2, TRIM27

Down-regulated or lower (22):
ARPP21, KIRREL3, SOX5, CIT, PBX1, ARHGAP26, ZNF385B, GRIN2A, GABRG3, KCNQ5, SLC35F3, FAM135B, ARAP2, XYLT1, NRIP1, TMEM132B, PAM, CTTNBP2, PDE1A, MGAT4C, NETO1, SIPA1L2
